Organism: Drosophila melanogaster
Source: FlyEnrichr library GO Biological Process GeneRIF
Set type: genes linked to the term through PubMed papers that mention both

Genes (11):
alphaTub84B, atl, ctp, Dhc64C, htt, milt, Miro, mts, Rab4, unc-104, wnd

Gene set: axonal transport (GO:0098930)
